ZNG1B (Homo sapiens): relations recorded in curated interaction databases

ZNG1B interacts with ADAM7 (BioGRID) [PMID 33961781]; ADAMTS4 (BioGRID) [PMID 33961781]; AGAP1 (BioGRID) [PMID 33961781]; AGO2 (BioGRID) [PMID 24778252]; ALDH3B1 (BioGRID) [PMID 33961781]; BCL2L14 (IntAct) [PMID 30833792]; BTF3 (BioGRID) [PMID 24981860]; C15orf39 (BioGRID) [PMID 33961781]; CACHD1 (IntAct/BioGRID) [PMID 28514442]; CBR4 (BioGRID) [PMID 33961781]; CFTR (IntAct) [PMID 26618866]; CLEC16A (BioGRID) [PMID 36538041]; CUL3 (IntAct/BioGRID) [PMID 21145461]; DKKL1 (BioGRID) [PMID 33961781]; ECHS1 (IntAct/BioGRID/HPRD) [PMID 16169070]; EGLN1 (BioGRID) [PMID 26186194]; ELK1 (IntAct/BioGRID) [PMID 31980649]; ERF (BioGRID) [PMID 33961781]; FAM174A (BioGRID) [PMID 33961781]; FAS (BioGRID) [PMID 34917906]; FBXO7 (BioGRID) [PMID 33961781]; GZMH (BioGRID) [PMID 33961781]; HSPA12A (IntAct/BioGRID) [PMID 26186194, 28514442, 33961781]; IL12RB1 (BioGRID) [PMID 33961781]; IQGAP2 (BioGRID) [PMID 33961781].
ZNG1B interacts with KLK5 (BioGRID) [PMID 33961781]; METAP1 (IntAct/BioGRID) [PMID 26186194, 28514442, 33961781]; MICU2 (BioGRID) [PMID 33961781]; MORC4 (BioGRID) [PMID 24981860]; NACA (BioGRID) [PMID 24981860]; NEK4 (BioGRID) [PMID 26186194, 33961781]; NME4 (BioGRID) [PMID 33961781]; NSUN3 (BioGRID) [PMID 33961781]; NUBP2 (BioGRID) [PMID 24981860]; PAN2 (IntAct/BioGRID) [PMID 19615732]; PEAK1 (BioGRID) [PMID 33961781]; PRKAA2 (BioGRID) [PMID 24981860]; PRKAG1 (BioGRID) [PMID 24981860]; PTGES3 (BioGRID) [PMID 24981860]; PTPN18 (BioGRID) [PMID 27432908]; PWWP3A (BioGRID) [PMID 33961781]; RAD17 (BioGRID) [PMID 33961781]; RIPK4 (BioGRID) [PMID 33961781]; RPL23 (BioGRID) [PMID 33961781]; RPP30 (BioGRID) [PMID 24981860]; RPS29 (BioGRID) [PMID 24981860]; SFTA2 (IntAct/BioGRID) [PMID 28514442]; SMYD2 (IntAct/BioGRID) [PMID 24981860]; SNX21 (BioGRID) [PMID 33961781]; SUCLG1 (BioGRID) [PMID 24981860].
ZNG1B interacts with TCERG1 (IntAct/BioGRID) [PMID 28514442, 33961781]; TNFRSF1B (IntAct) [PMID 14743216]; TRIM67 (BioGRID) [PMID 36215168]; TUBB1 (IntAct/BioGRID) [PMID 26186194, 28514442]; UCN3 (BioGRID) [PMID 33961781]; UFSP2 (BioGRID) [PMID 33961781]; VEGFD (BioGRID) [PMID 33961781]; YWHAQ (IntAct/BioGRID) [PMID 17353931]; ZNF518A (BioGRID) [PMID 33961781]; ZNG1A (IntAct/BioGRID) [PMID 26186194, 28514442, 33961781]; ZNG1F (IntAct) [PMID 28514442].